Organism: Homo sapiens
Source: Harmonizome dataset Pathway Commons Protein-Protein Interactions
Set type: interacting protein
Association: protein-protein associations from low-throughput or high-throughput protein-protein interaction data
Measurement: association by data aggregation

Genes (47):
- B3GNT6 (UDP-GlcNAc:betaGal beta-1,3-N-acetylglucosaminyltransferase 6)
- GCNT4 (glucosaminyl (N-acetyl) transferase 4)
- GALNT13 (polypeptide N-acetylgalactosaminyltransferase 13)
- GALNT11 (polypeptide N-acetylgalactosaminyltransferase 11)
- GCNT7 (glucosaminyl (N-acetyl) transferase family member 7)
- GALNT6 (polypeptide N-acetylgalactosaminyltransferase 6)
- GALNT9 (polypeptide N-acetylgalactosaminyltransferase 9)
- B3GNT2 (UDP-GlcNAc:betaGal beta-1,3-N-acetylglucosaminyltransferase 2)
- GALNT18 (polypeptide N-acetylgalactosaminyltransferase 18)
- B3GNT4 (UDP-GlcNAc:betaGal beta-1,3-N-acetylglucosaminyltransferase 4)
- ST6GALNAC3 (ST6 N-acetylgalactosaminide alpha-2,6-sialyltransferase 3)
- ST3GAL4 (ST3 beta-galactoside alpha-2,3-sialyltransferase 4)
- ST3GAL2 (ST3 beta-galactoside alpha-2,3-sialyltransferase 2)
- GALNT8 (polypeptide N-acetylgalactosaminyltransferase 8)
- GALNT15 (polypeptide N-acetylgalactosaminyltransferase 15)
- GALNT3 (polypeptide N-acetylgalactosaminyltransferase 3)
- GALNTL6 (polypeptide N-acetylgalactosaminyltransferase like 6)
- ERBB2 (erb-b2 receptor tyrosine kinase 2)
- B3GNT9 (UDP-GlcNAc:betaGal beta-1,3-N-acetylglucosaminyltransferase 9)
- GCNT2P1 (GCNT2 pseudogene 1)
- GALNT2 (polypeptide N-acetylgalactosaminyltransferase 2)
- C1GALT1 (core 1 synthase, glycoprotein-N-acetylgalactosamine 3-beta-galactosyltransferase 1)
- GALNT5 (polypeptide N-acetylgalactosaminyltransferase 5)
- GALNT7 (polypeptide N-acetylgalactosaminyltransferase 7)
- B4GALT5 (beta-1,4-galactosyltransferase 5)
- GALNT4 (polypeptide N-acetylgalactosaminyltransferase 4)
- ST6GALNAC2 (ST6 N-acetylgalactosaminide alpha-2,6-sialyltransferase 2)
- GCNT3 (glucosaminyl (N-acetyl) transferase 3, mucin type)
- GALNT1 (polypeptide N-acetylgalactosaminyltransferase 1)
- B3GNT7 (UDP-GlcNAc:betaGal beta-1,3-N-acetylglucosaminyltransferase 7)
- GALNTL5 (polypeptide N-acetylgalactosaminyltransferase like 5)
- ST3GAL1 (ST3 beta-galactoside alpha-2,3-sialyltransferase 1)
- ST6GALNAC4 (ST6 N-acetylgalactosaminide alpha-2,6-sialyltransferase 4)
- C1GALT1C1 (C1GALT1 specific chaperone 1)
- GALNT10 (polypeptide N-acetylgalactosaminyltransferase 10)
- QTGAL (queuosine-tRNA galactosyltransferase)
- B3GNT3 (UDP-GlcNAc:betaGal beta-1,3-N-acetylglucosaminyltransferase 3)
- B4GALT6 (beta-1,4-galactosyltransferase 6)
- GCNT1 (glucosaminyl (N-acetyl) transferase 1)
- GALNT16 (polypeptide N-acetylgalactosaminyltransferase 16)
- B3GNT5 (UDP-GlcNAc:betaGal beta-1,3-N-acetylglucosaminyltransferase 5)
- B3GNT8 (UDP-GlcNAc:betaGal beta-1,3-N-acetylglucosaminyltransferase 8)
- ST3GAL3 (ST3 beta-galactoside alpha-2,3-sialyltransferase 3)
- GALNT12 (polypeptide N-acetylgalactosaminyltransferase 12)
- GALNT17 (polypeptide N-acetylgalactosaminyltransferase 17)
- GALNT14 (polypeptide N-acetylgalactosaminyltransferase 14)
- ST6GAL1 (ST6 beta-galactoside alpha-2,6-sialyltransferase 1)

Gene set: MUC4
mucin 4, cell surface associated. The major constituents of mucus, the viscous secretion that covers epithelial surfaces such as those in the trachea, colon, and cervix, are highly glycosylated proteins called mucins. These glycoproteins play important roles in the protection of the epithelial cells and have been implicated in epithelial renewal and differentiation. This gene encodes an integral membrane glycoprotein found on the cell surface, although secreted isoforms may exist. At least two dozen transcript variants of this gene have been found, although for many of them the full-length transcript has not been determined or they are found only in tumor tissues. This gene contains a region in the coding sequence which has a variable number (>100) of 48 nt tandem repeats. [provided by RefSeq, Jul 2008] (NCBI Entrez Gene Database, 4585)
Link: http://www.ncbi.nlm.nih.gov/gene/4585
